Organism: Homo sapiens
Source: Enrichr library Azimuth 2023
Set type: marker genes of a cell type
Resource: https://azimuth.hubmapconsortium.org/

Genes (9):
- FRZB (frizzled related protein)
- IGLV2-34 (immunoglobulin lambda variable 2-34 (pseudogene))
- LINC01484 (long independently transcribed non-coding RNA 1484)
- OLR1 (oxidized low density lipoprotein receptor 1)
- PRDM1 (PR/SET domain 1)
- RASSF6 (Ras association domain family member 6)
- SPARCL1 (SPARC like 1)
- TAS2R39 (taste 2 receptor member 39)
- TMEM52B (transmembrane protein 52B)

Set: Tonsil-L2-PC Committed Light Zone GCBC
